Disease: developmental and epileptic encephalopathy 14
Species: Mus musculus
Database: Alliance of Genome Resources disease annotations
Description: A developmental and epileptic encephalopathy characterized by refractory focal seizures developing by 6 months of age and arrest of psychomotor development that has material basis in heterozygous mutation in the KCNT1 gene on chromosome 9q34.
Identifier: DOID:0080439
Synonyms: DEE14; early infantile epileptic encephalopathy 14; EIEE14; malignant migrating partial seizures of infancy; MMPSI
Parent terms: is a early infantile epileptic encephalopathy; is a autosomal dominant disease; is a developmental and epileptic encephalopathy
Evidence codes: IEA electronic annotation; TAS traceable author statement

Associated genes (1):
- Kcnt1 (potassium channel, subfamily T, member 1): implicated, TAS (Kcnt1<em1Lekk>) PMID:32081855; TAS (Kcnt1<em1Pqt>) PMID:36173683 | implicated via orthology, IEA based on KCNT1 (Hsa)

Shown not to apply (1):
- Kcnt1 : not implicated, TAS (Kcnt1<em1Pqt>) PMID:36173683
